Organism: Homo sapiens
Source: MSigDB 2026.2.Hs, GO biological process

Members (11):
- CITED2 (Cbp/p300 interacting transactivator with ED-rich tail 2)
- DHX37 (DEAH-box helicase 37)
- GDF9 (growth differentiation factor 9)
- INSR (insulin receptor)
- NR5A1 (nuclear receptor subfamily 5 group A member 1)
- RETN (resistin)
- SOX9 (SRY-box transcription factor 9)
- SRY (sex determining region Y)
- WNT4 (Wnt family member 4)
- WT1 (WT1 transcription factor)
- ZFPM2 (zinc finger protein, FOG family member 2)

Gene list: GOBP_REGULATION_OF_GONAD_DEVELOPMENT
regulation of gonad development
Exact source: GO:1905939
